Organism: Xenopus tropicalis
Source: Gene Ontology annotations
Aspect: biological process
Evidence codes: IBA biological aspect of ancestor

Genes annotated directly (2):
- rflna (refilin A): involved in, IBA
- rflnb (refilin B): involved in, IBA

GO term: negative regulation of chondrocyte development
Any process that decreases the rate, frequency, or extent of the process whose specific outcome is the progression of a chondrocyte over time, from its commitment to its mature state. Chondrocyte development does not include the steps involved in committing a chondroblast to a chondrocyte fate.
Identifier: GO:0061182
Parent terms: is a negative regulation of cell development; is a negative regulation of chondrocyte differentiation; is a regulation of chondrocyte development
Regulates: negatively regulates chondrocyte development
